Fatigable weakness of swallowing muscles
Homo sapiens, Human Phenotype Ontology gene annotations

A type of weakness of the muscles involved in swallowing that occurs after a muscle group is used and lessens if the muscle group has some rest. That is, there is diminution of strength with repetitive muscle actions.

Identifier: HP:0030195
Parent terms: is a Fatigable weakness of bulbar muscles

Genes with this phenotype in their diseases (39):
- ANG (angiogenin): Amyotrophic lateral sclerosis (ORPHA:803, frequent)
- ANXA11 (annexin A11): Amyotrophic lateral sclerosis (ORPHA:803, frequent)
- ATXN2 (ataxin 2): Amyotrophic lateral sclerosis (ORPHA:803, frequent)
- CCNF (cyclin F): Amyotrophic lateral sclerosis (ORPHA:803, frequent)
- CFAP410 (cilia and flagella associated protein 410): Amyotrophic lateral sclerosis (ORPHA:803, frequent)
- CHCHD10 (coiled-coil-helix-coiled-coil-helix domain containing 10): Amyotrophic lateral sclerosis (ORPHA:803, frequent)
- CHMP2B (charged multivesicular body protein 2B): Amyotrophic lateral sclerosis (ORPHA:803, frequent)
- COA8 (cytochrome c oxidase assembly factor 8): Non-progressive predominantly posterior cavitating leukoencephalopathy with peripheral neuropathy (ORPHA:436271, frequent)
- DAO (D-amino acid oxidase): Amyotrophic lateral sclerosis (ORPHA:803, frequent)
- DCTN1 (dynactin subunit 1): Amyotrophic lateral sclerosis (ORPHA:803, frequent)
- DKK1 (dickkopf Wnt signaling pathway inhibitor 1): Arnold-Chiari malformation type I (ORPHA:268882, occasional)
- ERBB4 (erb-b2 receptor tyrosine kinase 4): Amyotrophic lateral sclerosis (ORPHA:803, frequent)
- FIG4 (FIG4 phosphoinositide 5-phosphatase): Amyotrophic lateral sclerosis (ORPHA:803, frequent)
- FUS (FUS DNA/RNA binding protein): Amyotrophic lateral sclerosis (ORPHA:803, frequent)
- GLE1 (GLE1 RNA export mediator): Amyotrophic lateral sclerosis (ORPHA:803, frequent)
- GLT8D1 (glycosyltransferase 8 domain containing 1): Amyotrophic lateral sclerosis (ORPHA:803, frequent)
- HNRNPA1 (heterogeneous nuclear ribonucleoprotein A1): Amyotrophic lateral sclerosis (ORPHA:803, frequent)
- LPIN1 (lipin 1): Genetic recurrent myoglobinuria (ORPHA:99845, occasional)
- LRP12 (LDL receptor related protein 12): Amyotrophic lateral sclerosis (ORPHA:803, frequent)
- MATR3 (matrin 3): Amyotrophic lateral sclerosis (ORPHA:803, frequent)
- MT-CO1 (mitochondrially encoded cytochrome c oxidase I): Genetic recurrent myoglobinuria (ORPHA:99845, occasional)
- MT-CO3 (mitochondrially encoded cytochrome c oxidase III): Genetic recurrent myoglobinuria (ORPHA:99845, occasional)
- MTM1 (myotubularin 1): X-linked centronuclear myopathy (ORPHA:596, frequent)
- NEFH (neurofilament heavy chain): Amyotrophic lateral sclerosis (ORPHA:803, frequent)
- NEK1 (NIMA related kinase 1): Amyotrophic lateral sclerosis (ORPHA:803, frequent)
- OBSCN (obscurin, cytoskeletal calmodulin and titin-interacting RhoGEF): Genetic recurrent myoglobinuria (ORPHA:99845, occasional)
- OPTN (optineurin): Amyotrophic lateral sclerosis (ORPHA:803, frequent)
- PFN1 (profilin 1): Amyotrophic lateral sclerosis (ORPHA:803, frequent)
- PRPH (peripherin): Amyotrophic lateral sclerosis (ORPHA:803, frequent)
- SOD1 (superoxide dismutase 1): Amyotrophic lateral sclerosis (ORPHA:803, frequent)
- SQSTM1 (sequestosome 1): Amyotrophic lateral sclerosis (ORPHA:803, frequent)
- TAF15 (TATA-box binding protein associated factor 15): Amyotrophic lateral sclerosis (ORPHA:803, frequent)
- TARDBP (TAR DNA binding protein): Amyotrophic lateral sclerosis (ORPHA:803, frequent)
- TBK1 (TANK binding kinase 1): Amyotrophic lateral sclerosis (ORPHA:803, frequent)
- TREM2 (triggering receptor expressed on myeloid cells 2): Amyotrophic lateral sclerosis (ORPHA:803, frequent)
- UBQLN2 (ubiquilin 2): Amyotrophic lateral sclerosis (ORPHA:803, frequent)
- UNC13A (unc-13 homolog A): Amyotrophic lateral sclerosis (ORPHA:803, frequent)
- VAPB (VAMP associated protein B and C): Amyotrophic lateral sclerosis (ORPHA:803, frequent)
- VCP (valosin containing protein): Amyotrophic lateral sclerosis (ORPHA:803, frequent)
